microRNA set: SLC15A1
Species: Homo sapiens
Database: miEAA, miRTarBase mature

microRNAs (18):
hsa-miR-92b-3p, hsa-miR-485-5p, hsa-miR-4649-3p, hsa-miR-665, hsa-miR-4768-3p, hsa-miR-940, hsa-miR-6893-5p, hsa-miR-4722-5p, hsa-miR-4691-3p, hsa-miR-6884-5p, hsa-miR-6771-5p, hsa-miR-1827, hsa-miR-7977, hsa-miR-4478, hsa-miR-6746-5p, hsa-miR-7160-5p, hsa-miR-3929, hsa-miR-6808-5p
